Oguchi disease-1
Homo sapiens, GenCC gene-disease validity submissions

Identifier: MONDO:0009775

Genes (1):
- SAG (S-antigen visual arrestin): strong (autosomal recessive, Labcorp Genetics (formerly Invitae)) PMID:120464 PMID:120684; strong (autosomal recessive, PanelApp Australia) PMID:7670478 PMID:9565049; definitive (autosomal recessive, G2P) PMID:7670478 PMID:9452120
